# Idiopathic Bronchiectasis

Organism: Homo sapiens
Source: Harmonizome dataset DisGeNET Gene-Disease Associations
Set type: disease
Association: gene-disease associations curated from genetic association studies
Measurement: genetic association by data aggregation from genome-wide association and other genetic association studies

Genes (21):
ABCB4, CFTR, CXCR1, ELANE, FLNB, HLA-C, HLA-DQA1, HLA-DRB1, KIR2DS1, KIR3DL2, NXF1, RSPH1, SCNN1A, SCNN1B, SCNN1G, SEC14L2, SLC26A9, SPINK1, TAP1, TAP2, USO1

Link: https://www.disgenet.org/browser/0/1/0/C0339985
